# TIAPRIDE

Organism: Homo sapiens
Source: Probes & Drugs

Targets (35):
- HTR3A (5-hydroxytryptamine receptor 3A): antagonist
- DRD4 (dopamine receptor D4): biochemical pActivity 7.85
- HTR7 (5-hydroxytryptamine receptor 7): antagonist
- SCN10A (sodium voltage-gated channel alpha subunit 10): inhibitor
- ADRA2B (adrenoceptor alpha 2B): antagonist
- HTR3E (5-hydroxytryptamine receptor 3E): antagonist
- DRD2 (dopamine receptor D2): blocker; biochemical pActivity 6.52; cellular pActivity 6.15
- HTR2B (5-hydroxytryptamine receptor 2B): cellular pActivity 4.54
- HTR2A (5-hydroxytryptamine receptor 2A): antagonist
- HTR3B (5-hydroxytryptamine receptor 3B): antagonist
- ADRA1A (adrenoceptor alpha 1A): antagonist
- HTR3C (5-hydroxytryptamine receptor 3C): antagonist
- ADRA2C (adrenoceptor alpha 2C): antagonist
- DRD3 (dopamine receptor D3): blocker, antagonist; biochemical pActivity 6.44; cellular pActivity 6.18; drug target
- LMNA (lamin A/C): biochemical pActivity 7.98
- NFO: biochemical pActivity 5.05
- HTR1A (5-hydroxytryptamine receptor 1A): antagonist
- RORC (RAR related orphan receptor C): biochemical pActivity 4.9
- KCNH2 (potassium voltage-gated channel subfamily H member 2): biochemical pActivity 5.07
- HTR4 (5-hydroxytryptamine receptor 4): antagonist
- ADRA1B (adrenoceptor alpha 1B): antagonist
- HTR2C (5-hydroxytryptamine receptor 2C): antagonist
- ADRA2A (adrenoceptor alpha 2A): cellular pActivity 5.9
- HTR1B (5-hydroxytryptamine receptor 1B): antagonist
- BLM (BLM RecQ like helicase): biochemical pActivity 8.0
- HTR3D (5-hydroxytryptamine receptor 3D): antagonist
- STAT6 (signal transducer and activator of transcription 6): biochemical pActivity 4.5
- HTR1E (5-hydroxytryptamine receptor 1E): antagonist
- HTR6 (5-hydroxytryptamine receptor 6): antagonist
- ADRA1D (adrenoceptor alpha 1D): antagonist
- CYP2D6 (cytochrome P450 family 2 subfamily D member 6 (gene/pseudogene)): biochemical pActivity 4.8
- CHRM1 (cholinergic receptor muscarinic 1): biochemical pActivity 5.72
- TSHR (thyroid stimulating hormone receptor): biochemical pActivity 5.2
- HTR1D (5-hydroxytryptamine receptor 1D): antagonist
- HTR1F (5-hydroxytryptamine receptor 1F): antagonist
